peptidoglycan
Homo sapiens, Harmonizome dataset Guide to Pharmacology Chemical Ligands of Receptors

A glycosaminoglycan formed by alternating residues of D-glucosamine and either muramic acid {2-amino-3-O-[(S)-1-carboxyethyl]-2-deoxy-D-glucose} or L-talosaminuronic acid (2-amino-2-deoxy-L-taluronic acid), which are usually N-acetylated or N-glycoloylated. The carboxyl group of the muramic acid is commonly substituted by a peptide containing residues of both L- and D-amino acids, whereas that of L-talosaminuronic acid is substituted by a peptide consisting of L-amino acids only. (Chemical Entities of Biological Interest Ontology, CHEBI_8005)

Link: http://www.guidetopharmacology.org/GRAC/LigandDisplayForward?ligandId=5044
Set type: ligand (chemical)
Association: receptor-ligand (chemical) associations by expert curation
Measurement: association by literature curation

Genes (1):
TLR2
